# tetrahydrofolyl-poly(glutamate) polymer binding

Organism: Macaca mulatta
Source: Gene Ontology annotations
Aspect: molecular function
Evidence codes: IEA electronic annotation

Binding to tetrahydrofolyl-poly(glutamate) polymer.

Genes annotated directly (1):
- FOLH1 (folate hydrolase 1): enables, IEA

Identifier: GO:1904493
Parent terms: is a small molecule binding
